Airway Epithelial Cell Dysfunction
Homo sapiens, Enrichr library Elsevier Pathway Collection

Set type: genes taking part in a curated pathway
Resource: http://www.transgene.ru/disease-pathways/

Genes (51):
- ADORA2B (adenosine A2b receptor)
- ADRB2 (adrenoceptor beta 2)
- AQP1 (aquaporin 1 (Colton blood group))
- AQP3 (aquaporin 3 (Gill blood group))
- AQP4 (aquaporin 4)
- AQP5 (aquaporin 5)
- CFTR (CF transmembrane conductance regulator)
- CLCA1 (chloride channel accessory 1)
- CXCL8 (C-X-C motif chemokine ligand 8)
- DEFB1 (defensin beta 1)
- EZR (ezrin)
- GCLC (glutamate-cysteine ligase catalytic subunit)
- GNAQ (G protein subunit alpha q)
- GNAS (GNAS complex locus)
- GSS (glutathione synthetase)
- IFNB1 (interferon beta 1)
- IKBKE (inhibitor of nuclear factor kappa B kinase subunit epsilon)
- IL1B (interleukin 1 beta)
- IL6 (interleukin 6)
- IRAK1 (interleukin 1 receptor associated kinase 1)
- IRAK4 (interleukin 1 receptor associated kinase 4)
- IRF3 (interferon regulatory factor 3)
- ITPR1 (inositol 1,4,5-trisphosphate receptor type 1)
- MAP2K3 (mitogen-activated protein kinase kinase 3)
- MAP2K4 (mitogen-activated protein kinase kinase 4)
- MAP2K6 (mitogen-activated protein kinase kinase 6)
- MAP3K7 (mitogen-activated protein kinase kinase kinase 7)
- MAPK1 (mitogen-activated protein kinase 1)
- MAPK8 (mitogen-activated protein kinase 8)
- MUC5AC (mucin 5AC, oligomeric mucus/gel-forming)
- MYD88 (MYD88 innate immune signal transduction adaptor)
- NFE2L2 (NFE2 like bZIP transcription factor 2)
- NFKBIA (NFKB inhibitor alpha)
- NHERF1 (NHERF family PDZ scaffold protein 1)
- P2RY2 (purinergic receptor P2Y2)
- PIAS1 (protein inhibitor of activated STAT 1)
- PLCB1 (phospholipase C beta 1)
- SPDEF (SAM pointed domain containing ETS transcription factor)
- TBK1 (TANK binding kinase 1)
- TICAM1 (TIR domain containing adaptor molecule 1)
- TICAM2 (TIR domain containing adaptor molecule 2)
- TIRAP (TIR domain containing adaptor protein)
- TLR2 (toll like receptor 2)
- TLR4 (toll like receptor 4)
- TLR5 (toll like receptor 5)
- TNF (tumor necrosis factor)
- TNFRSF1A (TNF receptor superfamily member 1A)
- TRADD (TNFRSF1A associated via death domain)
- TRAF2 (TNF receptor associated factor 2)
- TRAF6 (TNF receptor associated factor 6)
- TST (thiosulfate sulfurtransferase)
